Gene list: central nervous system maturation (GO:0021626)
Species: Danio rerio
Database: FishEnrichr library GO Biological Process GeneRIF Predicted zscore
Set type: genes predicted for the term from their co-expression with genes already linked to it

Genes (58):
mtf1, pcdh15a, npas4l, ly86, zdhhc16a, fgf1a, spred2b, twsg1a, msi2b, hsp90aa1.2, egfra, hsp70.3, olfm1b, draxina, smad7, npas4a, ifng1r, pth1b, slc4a1b, fgf23, lef1, atp6v1h, pth4, ndr2, reep6,
scube1, galr2b, gdnfa, nr5a1a, gbp4, mboat4, mthfd1a, cnr1, pou4f2, chrm2a, elovl5, sim1a, cxcr2, LOC100149700, asic1a, dnaaf11, upk3b, abrab, nes, ldb2a, tfpi2, smad9, cyp19a1a, tmem41b, isl1a,
celf2, aicda, cc2d2a, cyp21a2, gcgrb, sox17, avpr1ab, mul2
